Transcription factor: HOXC10 (homeobox C10)
Species: Homo sapiens
Database: ChEA3 tissue library, innate immunity
Content: genes co-expressed with the factor in samples of this tissue

Co-expressed genes (300):
HOXA13, HOXA11, HOXA9, HOXC5, RP11-555K2.2, H3C3, BMI1, HOXA10, GOLGA8M, BOD1L2, GOLGA8R, AC055876.1, GOLGA8N, RP11-578F21.10, GLO1, ERLIN1, HOXC4, IRX3, ADGRA2, RP11-12A20.6, PDK1, UROC1, H3C2, MYB, MCIDAS,
GFI1, CAB39L, H2BC13, CLEC2A, PPARGC1A, LYST, RP11-382B18.5, CTSG, HOXA3, CLEC2B, RP11-578F21.13, PDCD6IPP2, H2BC17, RAB44, PDYN, MEIS1, NDUFB4P6, CCDC136, RNF220, CYP11B1, GOLGA8J, FDFT1, AFF2, H2AC13, AC159540.14,
ANKRD28, UHRF2P1, H3C10, VCX3A, RP11-162G10.1, ANKRD27, COX8C, KRT18P60, HOXC6, ZNHIT1P1, ANKRD30BL, RP11-815J4.6, PRTG, SETDB2, H2AC11, H3C15, H3C14, H2BC7, CTD-2566J3.2, TMEM247, H2BC5, CLTCL1, CCDC144A, MYCBP2, ANKRD36C,
ZNF318, H2BC11, CUL7, S100P, PRB4, MKRN5P, CCDC144BP, TSC22D3, ARHGAP11A, PAQR6, MAP7D3, GOLGA8Q, CCDC15, COMMD3, SLC25A12, ACKR5, UNC79, CEP152, OR52B4, H4C11, ACP4, STAR, H3C7, LL0XNC01-73E8.1, MRPL42P6,
NXF3, TAX1BP1, AZU1, SOHLH2, HOXA6, DENND3, RP11-134N8.2, RLIM, H2AC17, SNRPGP14, PHF3, RP3-431A14.4, H2AC21, LMO1, NKTR, SPAG6, KLC4, PRB2, HERC2P9, SLC26A9, STK35, RP11-777B9.5, GALK2, RAB37, VPS13A,
DHCR7, ANKRD36, RPL23AP17, MSRB3, ATP8B4, KIZ, AL590762.10, USP32P1, FAM27E3, CTD-2540L5.9, MST1, H2AC4, TLN2, TMC3, CTB-52I2.4, CUL9, RP11-632K20.7, H2BC4, HPS4, UBR2, VCX, FBXO10, RP11-30B1.1, STRCP1, TAF1,
ARHGAP8, KBTBD11, ARIH1, MYSM1, ACSS1, AC104058.1, GOLGA8O, RP11-578F21.6, OLA1, ATP8B3, KIF28P, STARD9, SMAD3, SUGP2, ESYT2, ZC3H11A, VPS13C, SLC15A2, STXBP5L, RAB27B, H4C2, RNF39, H2AC12, LINC03040, GML,
PTAR1, FBXO9, TIGD1, RP11-332E19.1, ZBED6, SNRPEP9, CCDC14, RP11-534P19.1, NRXN3, ALDH18A1, USP48, TGM5, CREB3L2, AK2, CDCA7L, FLI1, CTD-2010I16.1, MTR, CEP192, ZNF33BP1, DLX1, H2BC14, EDEM3, STAG2, SHPRH,
INSR, RP11-75A9.3, TRPM7, FANCB, RP11-12A20.4, SRSF11, LAMP5, IRF2BP2, SORL1, UBR5, PHACTR3, ELOA3P, TNN, MSH5, PDS5A, HERC2, RFX7, MAPK12, FOXN4, H2BC21, DYNC1I2, MST1P2, HERC1, CICP4, RP11-568G11.4,
WHAMMP2, KCNJ13, CCNG1, KLRF2, RP11-403E24.1, DIAPH2, PPP3R1, NSMAF, ZDHHC20P1, CTC-432M15.3, SMC1B, MID1IP1, EIF4E3, TPX2, PIWIL4, PRB3, NBPF9, ZNF518A, NBAS, AL590762.11, SYCP2, SMC4, NT5DC3, UPF3B, L3MBTL1,
DCST2, RP11-1023L17.2, ARMH1, ICE2, SNRK, XK, MYO9A, RPL4, DKKL1, SCML2, GOLGA8S, H4C5, EIF3E, PRSS37, RUSF1, ROCK2, DTWD1, HLCS, DNM1P46, H2BC3, AP000769.1, RP11-219A15.1, ANAPC1, H4C8, BNIP3P42,
RP11-548K12.6, APOLD1, ARFGEF1, GPR79P, COPS2, CAD, HMBOX1, SGK2, EEF2, ZNF451, VPS8, TSGA10, SCMH1, GOLGA2P3Y, ARID1B, ZHX3, IDI1, SMAD4, COMMD3-BMI1, AC018712.2, ATM, QTGAL, MIB1, RP11-439E19.6, RPS12P31
